Organism: Caenorhabditis elegans
Source: WormEnrichr library Anatomic Associations WormBase 2018
Set type: genes associated with an anatomical structure

Genes (104):
- arr-1 (Beta-arrestin arr-1)
- arrd-17 (Arrestin domain-containing protein 17)
- arrd-4 (Arrestin C-terminal-like domain-containing protein)
- asna-1 (ATPase asna-1)
- C33A12.4 (TFIP11)
- cam-1 (Tyrosine-protein kinase receptor cam-1)
- cank-26 (Cilia- and flagella-associated protein 157)
- ceh-32 (Homeobox protein ceh-32)
- clc-6 (Clc-like protein)
- cnx-1 (Calnexin)
- cog-1 (Homeobox domain-containing protein)
- daf-41 (Co-chaperone protein daf-41)
- daf-8 (Smad protein daf-8)
- dkf-1 (Serine/threonine-protein kinase dkf-1)
- dyf-11 (TRAF3-interacting protein 1)
- dyf-2 (WD repeat-containing protein dyf-2)
- dyf-3 (Clusterin-associated protein 1 homolog)
- eat-4 (Major facilitator superfamily (MFS) profile domain-containing protein;putative vesicular glutamate transporter eat-4)
- EGAP5.1 (Neuropeptide-Like Protein)
- egl-43 (Zinc finger protein egl-43)
- flp-21 (GLGPRPLRF-amide)
- flp-4 (FMRF-Like Peptide)
- gcy-21 (Receptor-type guanylate cyclase gcy-21)
- glp-1 (glp-1/Notch intracellular domain)
- gpa-1 (Guanine nucleotide-binding protein alpha-1 subunit)
- gpa-11 (Guanine nucleotide-binding protein alpha-11 subunit)
- gpa-15 (Guanine nucleotide-binding protein alpha-15 subunit)
- gpa-5 (Guanine nucleotide-binding protein alpha-5 subunit)
- gpa-6 (Guanine nucleotide-binding protein alpha-6 subunit)
- gpc-1 (Guanine nucleotide-binding protein subunit gamma)
- gtr-1 (G_PROTEIN_RECEP_F1_2 domain-containing protein)
- hlh-2 (Helix-loop-helix protein hlh-2)
- ift-81 (Intraflagellar transport protein 81 homolog)
- inx-18 (Innexin)
- inx-19 (Innexin-19)
- jbts-14 (Transmembrane protein 237 homolog)
- K07C11.10 (BBSome-interacting protein 1)
- kqt-3 (Potassium voltage-gated channel subfamily KQT member 1)
- kvs-1 (BTB domain-containing protein)
- lin-11 (Protein lin-11)
- lin-4 (ncRNA)
- lite-1 (High-energy light unresponsive protein 1)
- maph-9 (Protein maph-9)
- mapk-15 (Mitogen-activated protein kinase 15)
- mks-5 (Protein fantom)
- msi-1 (RNA-binding protein Musashi homolog 1)
- myrf-1 (Myelin regulatory factor homolog 1, N-terminal)
- ncs-1 (Neuronal calcium sensor 1)
- ncx-6 (Putative sodium/calcium exchanger 6)
- ncx-7 (Putative sodium/calcium exchanger 7)
- nhr-79 (Nuclear hormone receptor family member nhr-79;Nuclear receptor domain-containing protein)
- nlp-10 (Neuropeptide-Like Protein)
- nlp-7 (Neuropeptide-like protein 7)
- nlp-8 (SFDRMGGTEFGLM)
- nphp-1 (Nephrocystin-1-like protein)
- nphp-4 (uncharacterized protein)
- nssp-62 (Neuropeptide-Like Protein)
- ntr-1 (G-protein coupled receptors family 1 profile domain-containing protein;Nematocin receptor 1)
- ntr-2 (Nematocin receptor 2)
- ocr-1 (ANK_REP_REGION domain-containing protein;Ion transport domain-containing protein)
- ocr-2 (Ion transport domain-containing protein)
- odr-4 (Odorant response abnormal protein 4)
- odr-8 (Ufm1-specific protease)
- ops-1 (G-protein coupled receptors family 1 profile domain-containing protein)
- osm-3 (Osmotic avoidance abnormal protein 3)
- osm-9 (Ion transport domain-containing protein)
- peli-1 (Protein pellino)
- pkc-2 (Protein kinase C;Protein kinase C-like 2)
- pnc-1 (nicotinamidase)
- qui-1 (Protein qui-1)
- R102.2 (DUF4440 domain-containing protein)
- rgs-3 (RGS domain-containing protein;Regulator of G-protein signaling rgs-3)
- selt-1.1 (Thioredoxin reductase-like selenoprotein T homolog selt-1.1)
- ser-6 (G-protein coupled receptors family 1 profile domain-containing protein)
- sgk-1 (Serine/threonine-protein kinase sgk-1)
- sra-39 (Serpentine receptor class alpha-39)
- srb-6 (Serpentine receptor class beta-6)
- sre-1 (Serpentine receptor class epsilon-1)
- srh-132 (Serpentine Receptor, class H)
- srh-139 (Serpentine Receptor, class H)
- srh-220 (Serpentine Receptor, class H)
- srh-234 (Serpentine Receptor, class H)
- srh-25 (Serpentine Receptor, class H)
- srh-281 (Serpentine Receptor, class H)
- srh-68 (Serpentine Receptor, class H)
- sri-51 (Serpentine Receptor, class I)
- srsx-37 (G-protein coupled receptors family 1 profile domain-containing protein)
- sru-4 (Serpentine Receptor, class U)
- srx-44 (7TM GPCR serpentine receptor class x (Srx) domain-containing protein)
- srz-1 (Serpentine Receptor, class Z)
- srz-6 (Serpentine Receptor, class T)
- svh-1 (Serine protease svh-1)
- syg-1 (Ig-like domain-containing protein;Synaptogenesis protein syg-1)
- tax-6 (Serine/threonine-protein phosphatase 2B catalytic subunit)
- tbb-4 (Tubulin beta-4 chain)
- tmc-1 (Transmembrane channel-like protein 1)
- ttx-3 (LIM/homeobox protein ttx-3)
- ttx-7 (Inositol monophosphatase ttx-7)
- tub-1 (Tubby protein homolog 1)
- tyra-3 (G-protein coupled receptors family 1 profile domain-containing protein)
- unc-103 (Cyclic nucleotide-binding domain-containing protein;Potassium voltage-gated channel unc-103)
- unc-9 (Innexin;Innexin unc-9)
- ver-2 (pseudo)
- Y55D5A.1 (Mediator complex subunit 8)

Set: ADLL(WBbt:0003997)
